Organism: Mus musculus
Source: MSigDB 2026.2.Mm, GO biological process

Members (7):
Mtrr, Nit2, Mthfr, Mthfd1, Mtr, Bhmt2, Bhmt

Gene set: GOBP_L_METHIONINE_BIOSYNTHETIC_PROCESS
L-methionine biosynthetic process
Exact source: GO:0071265
